Organism: Rattus norvegicus
Source: miEAA, miRWalk GO mature

microRNAs (5):
rno-let-7a-5p, rno-let-7d-5p, rno-let-7e, rno-let-7e-5p, rno-miR-494-3p

microRNA set: GO0043619 regulation of transcription from rna polymerase ii promoter in response to oxidative stress
